Organism: Mus musculus
Source: miEAA, GO Annotations indirect mature

microRNAs (7):
mmu-miR-139-5p, mmu-miR-19b-3p, mmu-miR-10a-5p, mmu-miR-340-3p, mmu-miR-15a-5p, mmu-miR-3473c, mmu-miR-223-3p

microRNA set: rough endoplasmic reticulum membrane (GO:0030867)
